19489030-SuppTable7
Homo sapiens, Harmonizome dataset GeneSigDB Published Gene Signatures

Study: PMID:19489030
Link: http://genesigdb.org/genesigdb/signaturedetail.jsp?signatureId=19489030-SuppTable7
Set type: PubMedID
Association: gene-PubMedID associations by PubMedID of publication reporting gene signature
Measurement: association by data aggregation

Genes (201):
ABHD5, ACTA2, ADAMTS6, AIRIM, ALDH6A1, AMD1, ANGPTL2, ANTXR2, ARPC5L, ASAP1, ATAD2, ATP8B1, BMP2, BOP1, BST2, BYSL, C19orf48P, C8orf33, CAPN15, CCT2, CDC25A, CDC6, CDK6, CHM, CLEC2B,
CLMP, CNNM4, CORO1C, CSRNP1, CTPS1, CXCL3, DCN, DDX10, DDX56, DHX33, DKC1, DMD, DNAJB9, DTL, DUSP1, DUSP3, DUSP6, E2F7, EFHD2, EGR1, EID3, EIF3J, EIF4E, EIF5, ELK3,
EMP1, EPHA2, ERCC1, EREG, ERRFI1, FABP5, FAM167A, FGF2, FJX1, FKBP1A, FOSL1, FRMD4A, FST, FZD8, GABARAPL1, GEM, GK, GPAT3, GPATCH4, GRPEL1, GTPBP4, HAS2, HBEGF, HK2, HMGA1,
HMGA2, HSPD1, IDH1, IER2, IFRD1, IFRD2, IGF2BP3, IL11, IL23A, IL7R, IMP4, INHBA, IRAG1, ITPRIP, JCAD, JDP2, JUN, KLF9, MACIR, MAFK, MAK16, MAN2A1, MAP2K3, MARCHF5, MCL1,
MCM10, MGLL, MLX, MMP1, MMP3, MRPS30, MRTO4, MT1E, MT1F, MTAP, MYC, MYLK, NAV3, NCEH1, NFE2L2, NIP7, NOLC1, NOP16, NOPCHAP1, NPC1, NR4A2, NT5E, NUDCD1, NUFIP2, NXT1,
ODC1, PACC1, PALLD, PANX1, PCDH9, PFDN2, PHLDA1, PID1, PLAU, PLAUR, PLIN2, PMAIP1, PNO1, PNP, POLR3G, PPAT, PPIF, PRPF4, PRSS3, PSMD12, PTGS2, PTP4A1, PTRH2, PWP2, QTRT2,
RALA, RGMB, RGS4, RIPK2, RLIG1, RNF19B, RPF2, RSL1D1, SAT1, SEH1L, SEMA3A, SERPINE1, SLC12A8, SLC16A3, SLC2A3, SLC35F2, SLC4A7, SMAGP, SNAPC1, SOCS5, SPHK1, SPIRE1, STC1, STEAP1, STK24,
STXBP5, SYNCRIP, TBX2, TLCD3A, TMEM158, TMEM184B, TMEM200A, TNFRSF10D, TNFRSF12A, TOP1, TOR4A, TRMT1, TRNP1, TSR1, TTC4, UBASH3B, UCK2, UPP1, USP10, UTP15, UTP4, WDR77, XPO5, YRDC, ZNF317,
ZNF697
